# ADNP2 (ADNP homeobox 2)

Organism: Homo sapiens
Source: ChEA3 tissue library, breast
Content: genes co-expressed with the factor in samples of this tissue

Co-expressed genes (300):
PTDSS1, NECAP1, PP2D1, RP11-255H23.2, ZBTB2, RP1-168P16.3, RP11-77K12.1, HERC3, RPSAP4, OR8B6P, PHF5AP1, RP11-136H13.2, GFI1, PIGHP1, CTC-250P20.2, RPSAP18, OFD1P15Y, ZNF807P, MYL6P4, RPSAP42, OR8B7P, TPT1P7, RP11-747H12.5, RP1-13D10.3, RP11-435F17.3,
RP4-635A23.3, F11R, RP11-690I21.3, COX4I1P2, RP11-24C14.1, HNRNPA1P34, ZNF137P, RP11-618P13.1, RP11-397G5.2, DHX9, RP11-635N19.2, EIF4EP4, RPL17P2, RPL17P44, RPL21P11, TPT1P10, RP11-38C17.1, NUP210L, ZNF735, ZNF408, CAMK4, RP11-226L15.1, TMEM221, RP11-574F21.3, RP11-290D2.5,
RPL23AP71, NCAPH2, RP11-325L12.5, PZP2P, AKAP11, RP13-235E23.1, RPSAP74, RP4-725G10.3, TAS2R62P, VN1R46P, RPSAP21, HSPH1, AC064836.3, SFT2D3, THEM7P, YTHDF2, IL6STP1, ELMO2, SETD2, RP11-97C18.1, RP11-697H10.1, GTF3C4, RP3-399J4.4, CCNJ, ZNF845,
ZNF816, DDX59, TOE1, USP12PY, NDUFS3, ZNF721, AC037459.4, TPT1P14, RP1-317E23.6, ARID2, CAND1, PPAT, ARL5B, RPS24P16, RP11-956J14.2, PRPS1, RP11-646D13.1, TYW2, RP11-481E4.1, CCNT1, RNGTT, ACP4, HNRNPA1P21, ZNF732, SDCBPP3,
RP11-108F13.2, RP11-184C23.4, RPL10AP3, PPIAP15, PDS5A, XPO4, CEBPZ, OR8B1P, HSF2, CHIAP2, WDR20, C2orf69, TOPBP1, KLRG1, CSNK1G3, DENND6A, RBM12, RP11-574M7.2, TOP2B, RP11-400K9.1, WAPL, SYT11, REST, MIER3, OBI1,
RPL23AP55, ZNF610, SEC31A, PPP4R2, RP11-216N21.1, SOCS4, ZXDA, XPOT, OSBPL11, ZNF479, LRPPRC, CTD-3138B18.4, RPS7P12, MTND5P2, LARP4, LRRC58, ZBTB6, AC092798.2, TTC21B, TMEM170A, OTUD6B, ZDHHC20, TPT1P5, RPL23AP11, RPL32P34,
ZC3HAV1L, HSPA9, NUP58, DHX15, HSPA8P11, NFXL1, RAD51, FRMD4B, NEMP1, FAM199X, PARG, BCL7B, ICE1, DDX20, PIK3R4, NBN, GEMIN5, SCAF8, OSGIN2, FBXW11, TPT1P2, HECTD1, NUP205, XRCC5, XRN2,
DYRK2, AC027612.3, PDIK1L, RSPH4A, DNAJC13, NCBP1, RMI1, UBFD1, KMT2C, MAPK6, NUP153, CTD-2349P21.1, RP11-341D18.6, URB2, RP11-137N23.1, XPO1, ZNF416, GZF1, MATR3, IARS1, ZBTB33, NRAS, ZNF146, RP11-745A24.1, RPL3P11,
SUPT16H, NAF1, AC144530.1, DBN1, HS2ST1, RP11-391L3.5, CAMSAP1, RBM27, ZNF510, RNF40, EDRF1, TRUB1, SMARCA5, PANK3, SET, NUP160, ZNF627, RC3H2, SYNCRIP, MAT2A, FUBP1, GINS1, AC109815.2, MSH2, PALB2,
LMNB1, MSH6, RP11-433P17.1, XXYAC-YRM2136_A.2, AC094019.4, CHD8, TBK1, QRICH1, TMEM243, ASB7, RAD54B, SRSF1, ALS2, CHUK, AP1G1, DIP2B, BAG5, RCC1L, SP3, PPP6R3, MRPL19, RP11-404O13.4, HSPD1, TP53RK, RFWD3,
STARD7, CKAP5, SELENOI, MTHFD2, DDX3X, RLIM, THAP12, ANGPT4, NRBF2, DNA2, ALG10, MAP3K7, IDE, SENP1, SLC25A15, CDC23, GSPT1, BTBD7, CMTR2, PRKDC, MIB1, CTD-2160D9.1, ZHX2, ZNF322, UBE4A,
RRN3, SPOPL, ATMIN, ZFP1, DBF4, RPL3P7, TMPO, HIPK1, POLA1, ZHX1, BLTP3B, MTA2, RFC3, RBAK, CYCSP52, MBLAC2, PDSS1P1, WDHD1, STAG1, TAF4B, PSMD12, FANCI, MCM2, SNX14, NAA50
